GOBP_REGULATION_OF_PROTEIN_OLIGOMERIZATION
Mus musculus, MSigDB 2026.2.Mm, GO biological process

regulation of protein oligomerization

Exact source: GO:0032459

Members (8):
- Abca3 (ATP-binding cassette, sub-family A member 3)
- Ep300 (E1A binding protein p300)
- Hdac6 (histone deacetylase 6)
- Isg15 (ISG15 ubiquitin-like modifier)
- Jmjd6 (jumonji domain containing 6)
- Trim65 (tripartite motif-containing 65)
- Vps35 (VPS35 retromer complex component)
- Zdhhc1 (zinc finger, DHHC domain containing 1)
